microRNA set: GO0017166 vinculin binding
Species: Mus musculus
Database: miEAA, miRWalk GO mature

microRNAs (9):
mmu-let-7b-5p, mmu-miR-124-3p, mmu-miR-15a-5p, mmu-miR-190a-5p, mmu-miR-19b-3p, mmu-miR-223-3p, mmu-miR-30e-5p, mmu-miR-324-3p, mmu-miR-340-5p
